# decreased size of the hindbrain

Organism: Xenopus laevis
Source: Xenbase phenotype annotations

An abnormal reduction in the size of the hindbrain.

Genes whose perturbation gives this phenotype (2):
- pou5f3.2.S (POU class 5 homeobox 3, gene 2 S homeolog): mRNA injection PMID:22957893
- pou5f3.2.L (POU class 5 homeobox 3, gene 2 L homeolog): mRNA injection PMID:22957893

Identifier: XPO:0103344
Synonyms: abnormally small hindbrain
